GO term: microglial cell proliferation
Species: Canis lupus familiaris
Database: Gene Ontology annotations
Description: The expansion of a microglial cell population by cell division.
Identifier: GO:0061518
Parent terms: is a glial cell proliferation; is a macrophage proliferation
Aspect: biological process
Evidence codes: IEA electronic annotation

Genes annotated directly: involved in, IEA (4):
CLU CSF1 CSF1R IL34
